microRNA set: ABCB1
Species: Homo sapiens
Database: miEAA, miRTarBase mature

microRNAs (12):
hsa-miR-1-3p hsa-miR-129-5p hsa-miR-186-5p hsa-miR-21-5p hsa-miR-223-3p hsa-miR-34b-3p hsa-miR-451a hsa-miR-491-3p hsa-miR-495-3p hsa-miR-508-5p hsa-miR-873-5p hsa-miR-9-3p
